PMC7561386-Table 1.XLSX-Selected DEG DOWN 269-ID
Homo sapiens, Enrichr library Rummagene signatures

Study: PMC7561386
Set type: gene sets mined from supplementary tables of open-access papers
Resource: https://rummagene.com/

Labelled down (222):
AAAS ACAP3 ACLY ACTR3B ADAMTS3 ADARB1 ADCK1 ADI1 AKR1A1 AKR7A2 AKR7A3 AKR7L ALAD ALDH18A1 ALG1 ALG12 ALG14 ALG1L2 ALG3 ANKRD13B ANKRD6 AP4B1 ARF5 ARHGAP1 ARHGEF17
ARMC2 ARMCX4 ARMCX5-GPRASP2 ARV1 ATOSA ATP5MC1 AXIN2 B4GALT2 BAMBI BRD3OS BZW2 CAMK4 CAPNS1 CASTOR1 CBX1 CCDC107 CCDC120 CCDC74A CCDC74B CD276 CD320 CDH2 CDKN1A CHRM5 CLCA2
CMBL COL14A1 COL16A1 COL4A2 COPZ2 CPA4 CROT CTSF DBI DEPTOR DHCR24 DNAJC12 DNAJC25 DNAJC25-GNG10 DOK4 DOLPP1 DPP10 DPYSL3 EEF1G EGF EIF4B EIF4EBP2 ELL3 ELOVL5 EPB41
EPHX2 FAM229B FANK1 FHL1 FNDC1 FOCAD FOXO4 FRS2 FSIP2 GABARAP GALNT18 GATA6 GCN1 GLT8D1 GMCL1 GMCL2 GNB3 GPC3 GPC4 GPR156 GPRASP2 HELZ HGF HOXA10 HOXA11
HSD17B6 HSPB6 ID3 IDH2 IFNA1 IFNA10 IFNA13 IFNA14 IFNA16 IFNA17 IFNA2 IFNA21 IFNA4 IFNA5 IFNA6 IFNA7 IFNA8 IGF1 IGIP IKZF2 IL11RA IL12B ITGA11 JADE1 JMJD8
KCNK6 KCTD7 KDM4B KIF26B LAMA2 LDB2 LDLRAP1 LGALSL LIPA LMO3 LPCAT3 LRATD2 LRP1 LRP2BP MAPRE2 MARCHF3 MARVELD1 MB21D2 MCAM MMS19 MOXD1 MRTFA MXRA8 MYRF NAP1L3
NAP1L5 NECAB3 NEU3 NUDT1 NUP37 NXPH4 OSBPL2 PAK3 PALS2 PBX1 PCDHGA2 PCDHGB2 PEDS1 PEDS1-UBE2V1 PIAS3 PKP2 PLAAT1 PLPP5 PMVK PNPLA7 POMK PRUNE1 PUS7L PXMP4 PYGL
RAB26 RAB30 RAB3A RAC3 RASSF2 REPS2 RMDN2 ROR1 RPL23A RPL24 RPL27A RPL38 RTL8A RTL8B RTL8C SALL2 SCFD2 SDC2 SEC13 SEC24D SEC31A SEMA5A SESN1 SGSM2 SH3D19
SH3GL3 SLC39A7 SLC46A1 SLC6A1 SLC7A6 SLIT3 SMO SMYD3 SSBP3 STXBP6 TBC1D4 TINAGL1 TMEM109 TPD52L1 TRAPPC1 TSPAN2 UBA52 UQCRH UQCRHL WDR77 ZMYM3 ZNF652
